Organism: Macaca mulatta
Source: Gene Ontology annotations
Aspect: molecular function
Evidence codes: IEA electronic annotation

Genes annotated directly (1):
- ASPA: enables, IEA

GO term: aspartoacylase activity
Catalysis of the reaction: N-acyl-L-aspartate + H2O = a fatty acid anion + L-aspartate.
Identifier: GO:0019807
Parent terms: is a hydrolase activity, acting on carbon-nitrogen (but not peptide) bonds, in linear amides
